Organism: Homo sapiens
Source: MSigDB 2026.2.Hs, GO biological process

Members (5):
- NRXN3 (neurexin 3)
- NLGN2 (neuroligin 2)
- ZDHHC12 (zDHHC palmitoyltransferase 12)
- NRXN2 (neurexin 2)
- NRXN1 (neurexin 1)

Set: GOBP_GEPHYRIN_CLUSTERING_INVOLVED_IN_POSTSYNAPTIC_DENSITY_ASSEMBLY
gephyrin clustering involved in postsynaptic density assembly
Exact source: GO:0097116
